# DOLASTATIN 15

Organism: Homo sapiens
Source: Probes & Drugs

Targets (15):
- TUBA1A (tubulin alpha 1a): biochemical pActivity 4.64
- TUBA1B (tubulin alpha 1b): biochemical pActivity 4.64
- TUBA1C (tubulin alpha 1c): biochemical pActivity 4.64
- TUBA3C (tubulin alpha 3c): biochemical pActivity 4.64
- TUBA3E (tubulin alpha 3e): biochemical pActivity 4.64
- TUBA4A (tubulin alpha 4a): biochemical pActivity 4.64
- TUBB (tubulin beta class I): biochemical pActivity 4.64
- TUBB1 (tubulin beta 1 class VI): biochemical pActivity 4.64
- TUBB2A (tubulin beta 2A class IIa): biochemical pActivity 4.64
- TUBB2B (tubulin beta 2B class IIb): biochemical pActivity 4.77
- TUBB3 (tubulin beta 3 class III): biochemical pActivity 4.64
- TUBB4A (tubulin beta 4A class IVa): biochemical pActivity 4.64
- TUBB4B (tubulin beta 4B class IVb): biochemical pActivity 4.64
- TUBB6 (tubulin beta 6 class V): biochemical pActivity 4.64
- TUBB8 (tubulin beta 8 class VIII): biochemical pActivity 4.64
